Lip telangiectasia
Homo sapiens, Human Phenotype Ontology gene annotations

Telangiectasia (that is, the presence of small dilated superficial blood vessels) of the lips.

Identifier: HP:0000214
Synonyms: Labial telangiectasia; Lip telangiectases; Telangiectasia of the lips
Parent terms: is a Abnormal lip morphology; is a Oral cavity telangiectasia

Genes with this phenotype in their diseases (6):
- GDF2 (growth differentiation factor 2): Hereditary hemorrhagic telangiectasia (ORPHA:774, very frequent)
- ACVRL1 (activin A receptor like type 1): telangiectasia, hereditary hemorrhagic, type 2 (OMIM:600376); Hereditary hemorrhagic telangiectasia (ORPHA:774, very frequent)
- LBR (lamin B receptor): Reynolds Syndrome (OMIM:613471)
- NAGA (alpha-N-acetylgalactosaminidase): Alpha-N-acetylgalactosaminidase deficiency type 2 (ORPHA:79280, very frequent); alpha-N-acetylgalactosaminidase deficiency type 2 (OMIM:609242)
- ENG (endoglin): Hereditary hemorrhagic telangiectasia (ORPHA:774, very frequent); telangiectasia, hereditary hemorrhagic, type 1 (OMIM:187300)
- SMAD4 (SMAD family member 4): Hereditary hemorrhagic telangiectasia (ORPHA:774, very frequent)
